Organism: Xenopus tropicalis
Source: Gene Ontology annotations
Aspect: molecular function
Evidence codes: IEA electronic annotation

Genes annotated directly (1):
- rpap2 (RNA polymerase II associated protein 2): enables, IEA

Further genes annotated to more specific terms (23):
- cdc73 (cell division cycle 73)
- ctr9 (CTR9 homolog, Paf1/RNA polymerase II complex component)
- elof1 (elongation factor 1)
- gtf2e2 (general transcription factor IIE subunit 2)
- gtf2f1 (general transcription factor IIF subunit 1)
- leo1 (LEO1 homolog, Paf1/RNA polymerase II complex component)
- llph (LLPH)
- maf1 (MAF1 homolog, negative regulator of RNA polymerase III)
- paf1 (PAF1 homolog, Paf1/RNA polymerase II complex component)
- pcf11 (PCF11, cleavage and polyadenylation factor subunit)
- pcif1 (phosphorylated CTD interacting factor 1)
- rprd1a (regulation of nuclear pre-mRNA domain containing 1a)
- rprd1b (regulation of nuclear pre-mRNA domain containing 1B)
- rprd2 (regulation of nuclear pre-mRNA domain containing 2)
- rrn3 (RRN3 homolog, RNA polymerase I transcription factor)
- rtf1 (RTF1 homolog, Paf1/RNA polymerase II complex component)
- scaf1 (SR-related CTD-associated factor 1)
- scaf4 (SR-related CTD associated factor 4)
- spty2d1 (SPT2 chromatin protein domain containing 1)
- supt4h1 (SPT4 homolog, DSIF elongation factor subunit)
- uvssa (UV stimulated scaffold protein A)
- wac (WW domain containing adaptor with coiled-coil)
- znf326 (zinc finger protein 326)

GO term: RNA polymerase core enzyme binding
Binding to an RNA polymerase core enzyme, containing a specific subunit composition defined as the core enzyme.
Identifier: GO:0043175
Parent terms: is a RNA polymerase binding
Child terms with annotated genes: RNA polymerase II complex binding (20); RNA polymerase III core binding (1); RNA polymerase I core binding (2)
